GO term: gamma-aminobutyric acid import
Species: Mus musculus
Database: Gene Ontology annotations
Description: The directed movement of gamma-aminobutyric acid (GABA, 4-aminobutyrate) into a cell or organelle.
Identifier: GO:0051939
Synonyms: 4-aminobutyrate import; GABA import; gamma-aminobutyrate import; gamma-aminobutyric acid uptake
Parent terms: is a acidic amino acid transport; is a gamma-aminobutyric acid transport
Aspect: biological process
Evidence codes: IDA direct assay; IEA electronic annotation; IMP mutant phenotype; ISO sequence orthology; ISS sequence or structural similarity

Genes annotated directly (6):
- Slc32a1 (solute carrier family 32 (GABA vesicular transporter), member 1): involved in, IDA PMID:16701208; IDA PMID:26912364; IDA PMID:27601664; IDA PMID:9395291; 3 more
- Slc6a1 (solute carrier family 6 (neurotransmitter transporter, GABA), member 1): involved in, IMP (has target start location external side of plasma membrane; has target end location cytoplasmic side of plasma membrane; occurs in hippocampal formation; happens during juvenile stage) PMID:15106822; ISO; IEA
- Slc6a6 (solute carrier family 6 (neurotransmitter transporter, taurine), member 6): involved in, ISO
- Slc6a13 (solute carrier family 6 (neurotransmitter transporter, GABA), member 13): involved in, ISO; IEA
- Nherf1 (NHERF family PDZ scaffold protein 1): involved in, ISO
- Slc7a14 (solute carrier family 7 (cationic amino acid transporter, y+ system), member 14): involved in, IMP PMID:36640347
